Transcription factor: SRSF7 (serine and arginine rich splicing factor 7)
Species: Homo sapiens
Database: TFLink, small- and large-scale evidence

Targets (100):
EGR1, ACTB, DHX15, MANF, NET1, BCL7A, VPS9D1, OTUB1, RHBDD3, GEMIN7, UBE2S, DPY19L4, GLS, USP3, SERPINB9, HELZ, TRIM24, ITGB1BP1, GJC1, H3-3A, EIF5, NALF1, VEGFA, ANKMY1, C21orf91,
SLC35E1, ATF3, HDAC4, PSMD8, FSCN1, TUBB4B, EIF3J, TXNDC12, LOX, FTH1, STEAP2, KMT2A, DDX51, AIF1L, GNA13, HBM, AANAT, INTU, CDK8, PRDM12, GLUL, HIRA, EWSR1, MRPL40, MCL1,
MYO6, ENAH, METTL5, FUS, UAP1, CCDC91, VPS37C, IDH2, UBE2O, DENND2A, RPS6KA2, ZBTB2, NOC4L, ACP5, SLC16A1, IRF7, EIF4A1, ADAM22, RAP1A, PCYOX1, TICAM2, NDRG2, CHID1, GRIN1, ADARB1,
YTHDF2, ODC1, NSD3, DPH7, IFT80, APLP2, CAMKK2, EIF1, PROX1, BMI1, SLC7A5, ACTG1, DYRK1A, SRD5A1, RASIP1, USP24, ATP6V0C, KHDRBS1, EPN2, SUB1, SPTAN1, ZNF276, MARK4, CPSF3, HNRNPAB
